Set: intracellular membrane-bounded organelle (part 1 of 3)
Species: Homo sapiens
Database: Harmonizome dataset COMPARTMENTS Curated Protein Localization Evidence Scores
Description: Organized structure of distinctive morphology and function, bounded by a single or double lipid bilayer membrane and occurring within the cell. Includes the nucleus, mitochondria, plastids, vacuoles, and vesicles. Excludes the plasma membrane. (Gene Ontology, GO_0043231)
Set type: cellular component
Association: protein-cellular component associations by integrating evidence from manual literature curation
Measurement: association by literature curation

Genes (8255):
NSRP1, SPPL3, OPA1, FBL, ITGA8, CHST2, CHST5, CHST4, CHST6, IGF2R, SLC36A1, ART1, CPEB4, CPEB3, CPEB2, ABAT, OPA3, AAAS, SIDT2, ABCE1, PHACTR3, VMP1, NR1D2, TIMM44, RAD9A,
ERGIC2, B3GAT3, B3GAT2, B3GAT1, SPG21, DLGAP5, C19orf12, OIP5, PTPN13, PTPN11, PTPN14, HLA-DQB1, HLA-DQB3, CHMP7, HOXA13, HOXA11, HOXA10, TDG, JPT1, ENTPD6, MPDU1, GCNT1, GCNT2, LPCAT4, LPCAT2,
LPCAT1, PDK3, PDK2, EBP, PDK4, LNPEP, SEC61A1, PECR, DDIT3, ATP5F1C, NPC1, RAB3GAP1, DAG1, ETHE1, KDM1A, BTG1, SRD5A3, GGA1, GGA3, GGA2, PSMB6, PSMB5, PSMB4, PSMB3, PSMB2,
PSMB1, NPM2, NACC2, NACC1, BEX1, TMEM165, FOXN1, FOXN2, TAP1, TAP2, MACROD2, MACROD1, SELENOF, KRR1, PIMREG, SYCE1, DUX4L6, SLC18A2, SLC18A1, DUX4L9, PHAX, SUGCT, RAB33B, SLC17A5, SLC17A3,
ITCH, ZNF300, STS, HOXB13, SYT1, SYT4, FUBP3, FUBP1, SAP30, SYP, SMPD1, SMPD3, BRIP1, ENO1, ANKFY1, MCL1, SORBS1, SORBS2, FBXO11, BCLAF1, CCDC78, H2BC26, MAP1S, ACSS1, AGXT,
PCNA, ZBTB7B, ILF3, ILF2, BOK, PPT1, LMX1B, TGS1, ANKS1B, ADAM10, HAGH, G3BP1, PCSK9, PCSK2, PCSK1, PCSK6, PCSK7, SAMSN1, PAXIP1, DCAF1, CDC34, UNKL, CCNA2, DIAPH2, VPS28,
PPP1R13B, PPP1R13L, ATP7A, ATP7B, MPHOSPH9, MPHOSPH8, MPHOSPH6, MGA, JPT2, ZW10, NUP107, TESC, CLINT1, AHRR, NUCKS1, XRCC3, XRCC2, XRCC5, XRCC4, XRCC6, ELAC2, MACROH2A2, KCNA5, OPTN, MCCC1,
ACACB, BACC1, LHPP, HES1, BCL9, BCL6, BCL3, BCL2, MTM1, SERPINB9, ELP5, ELP4, ELP3, ELP2, SPRYD4, KLHDC3, ASXL1, ASXL2, SPATA18, CPLX2, HFE, GPR143, CITED1, HIRA, RIN3,
WWOX, MMS19, POU4F1, POU4F3, LINC01547, BEX3, ACTN4, AMER1, RAB6A, RAB6B, RAB6C, DAOA, TFAP4, SPDL1, SPART, HGSNAT, SERF2, NAT8, COX5A, COX5B, SLC35F6, SUPV3L1, EAF1, EAF2, FOXF2,
SYNCRIP, TYR, ALG2, ALG3, RTN1, RDM1, FECH, ADAP1, KLHL12, KLHL14, SLN, PHYH, NOTCH4, MEAF6, NOTCH2, NOTCH3, ZNF655, RAPGEF5, RAPGEF1, RAPGEF2, POC1A, POC1B, SNRPD3, SNRPD2, SNRPD1,
IFT43, GLDC, PC, GPHRB, GPHRA, EHMT1, WDR12, WDR11, WDR19, PLOD3, NKX6-2, H6PD, SLC25A31, SLC25A32, POMT1, AIF1, AGPS, LGALS12, SSRP1, GPC1, MPHOSPH10, NSD2, NXF2B, ALDH3A2, EDC4,
ANAPC1, ANAPC2, ANAPC5, ANAPC4, ANAPC7, PSMD10, EXOSC10, MYLK2, MOB4, EEF1A1, GCHFR, MNDA, CEP43, CALY, CALR, CHPF, AGMO, RFFL, ZFHX3, RAB27A, RAB27B, CYP2D6, TRIM8, TRIM7, NUP62,
SIPA1, SSX2IP, PPAN, NFYC, NFYB, NFYA, SKIL, DPH3, SPAST, THRB, THRA, TAF4B, TLE5, AEN, YBEY, PDHA2, PDHA1, ERCC6, MRPS17, CKMT2, FMR1, CALCOCO1, CALCOCO2, RGS2, CDK2AP1,
MLYCD, MRPS9, MRPS6, MRPS5, IFI35, IFI30, FAT1, LSM6, H1-6, H1-3, H1-4, H1-1, H1-5, H1-2, CKMT1A, CKMT1B, BCL2L11, BCL2L13, BCL2L12, GTF2H3, GTF2H2, GTF2H1, GTF2H4, ALDH1B1, SMARCC2,
SMARCC1, BLOC1S6, BLOC1S1, NADK2, OCA2, YBX1, YBX3, STIP1, NCOA2, NCOA3, NCOA6, NCOA5, RIF1, STARD3NL, SREK1, ERO1A, CDIP1, AP1S1, ERF, IDI1, IDI2, PGR, TRAIP, UBA52, DND1,
FANCG, FANCE, FANCC, FANCB, FANCA, FANCM, FANCL, CA5B, CA5A, HNRNPA3, HNRNPA1, HOXA7, HOXA6, HOXA5, HOXA4, HOXA3, HOXA2, HOXA1, HOXA9, B9D2, HSPD1, FUT2, ATP10A, ATP10B, ATP10D,
TYMS, WWP2, CTSH, CTSK, CTSL, CTSO, CTSA, CTSB, CTSC, CTSD, CTSE, CTSF, CTSG, CTSZ, CTSS, AMMECR1, EMD, AFF4, AFF3, AFF2, UBA2, UBA1, PWP1, PHF20, RPAIN,
PNO1, GNS, RPAP2, JARID2, INSM1, TMEM33, POGZ, PEX11G, LYN, IP6K2, NR5A1, NACA, GATAD1, PDGFC, TP63, MARS2, CRHBP, FERMT2, CRNKL1, USP6NL, USP10, USP11, USP16, USP14, USP15,
USP18, USP19, UBAC2, SUPT5H, CHCHD3, CHCHD6, CHCHD4, ZNF513, TMTC2, TSPYL2, VWF, B4GALNT1, NUDC, DYNLT3, STRAP, DMRT1, AGAP2, BASP1, FCRLB, CHST12, ROCK2, PLD6, PLD1, RRP1, RRP8,
ACSBG2, SCNN1A, TSLIG3B, ZNF750, SMIM14, HACE1, DBR1, PPIE, PPID, PPIB, PPIA, FGF1, DCPS, PTHLH, DCP2, ATF6B, TDP2, PIR, AMT, RBM27, RBM25, RBM22, EPHA5, EPHA3, ARL1,
ARL3, ARL2, ARL6, ZC3H12D, TF, MLXIPL, CYP3A5, SRSF11, SRSF10, ZFYVE21, TPCN1, ARL13B, TICRR, RIPPLY3, KNTC1, MOB1B, TRAK1, ITGB1, ITGB3, AICDA, RAN, ALDH5A1, TEFM, MAOB, MAOA,
NEIL1, NEIL3, HNRNPR, AHI1, C1QBP, HNRNPL, RCE1, ABCB7, ABCB6, ABCB9, GOLGB1, PMAIP1, SNRNP200, GADD45A, GADD45B, GADD45G, MAML2, MAML3, MAML1, HERC1, HERC3, HERC2, MKNK2, MKNK1, LRP2,
LRP6, HLA-DOA, HLA-DOB, STIM1, STIM2, ANTXR2, TEAD3, TEAD2, TEAD1, CAMLG, TEAD4, PTPN22, PTPN23, PLEKHF2, CHIT1, YY1AP1, MAPT, HLA-DQA1, HK2, HK1, MSRA, SUPT4H1, TBX1, EED, MAPKAPK5,
MAPKAPK2, PDHX, PDHB, SAMD8, FAM111A, SGF29, DROSHA, TTC21B, XBP1, AP5Z1, ARFRP1, KDM2B, PSMG1, FOXM1, GDAP2, GDAP1, FAHD1, CDCA7, CDCA8, RSF1, RELA, HDGF, KLK5, KLK6, KLK7,
COPS8, COPS2, COPS3, COPS6, COPS4, COPS5, FDFT1, CYP27A1, DDRGK1, NOAZFP, TEX10, CYP24A1, ZNF33A, PATL1, MAD2L2, MAD2L1, GALNS, DYNLL1, PRDM5, GPS1, GPS2, TTC19, EGR2, EGR1, ZEB1,
OBSL1, KIF16B, CATIP, WAPL, CEMIP, LACRT, AADAC, COL6A1, WBP4, KLK11, MORF4, PCM1, MAD2L1P1, LRRK2, TGFB1I1, MRPL11, MRPL12, MRPL13, MRPL18, MRPL19, KDSR, RNF126, RTRAF, NBN, NFKB1,
NFKB2, RAB40AL, SIAH1, SIAH2, PHLPP1, P2RX4, RMDN3, CALB1, DENND1A, DIS3, BAP1, TUT4, ADARB2, BPNT2, ADARB1, CHKB, DST, HOPX, RGCC, NFATC2, AP2B1, GFER, ALKBH8, VPS53, ALKBH7,
ALKBH3, ALKBH1, THAP1, SNW1, NRIP1, VTI1A, VTI1B, RBAK, TEKT1, TEKT2, FOS, SAFB2, SEC14L2, UPF1, UPF2, IL15, PINX1, VPS26C, AEBP2, ZDHHC21, ISL1, DNTT, ZNF148, MAGOH, SOD2,
SOD1, TYSND1, INO80, NUP153, NUP155, MAPK3, MAPK1, BCOR, CREB3L2, SERPINA2, SERPINA3, SERPINA5, FOXRED2, CTC1, ANP32E, ANP32B, ANP32A, CTCF, RASGRP1, HSCB, HCK, ZNF425, ZNF423, NEDD9, P2RY11,
SFR1, RUBCN, DDHD2, RBMY1J, DAB2, RAB5A, RAB5C, RAB5B, RAB29, CSRNP2, COX6C, BUB1, NUPR1, NASP, OGT, TMEM138, FOXE1, FOXE3, SLC35H1, SLC35C1, CRHR1, CDYL, TCP10L, TECPR1, CDY1,
COQ4, FCHO2, SKI, PHF8, PHF6, PHF2, PHF1, RPS27, RPS25, ATRX, CHMP1A, TMBIM4, TMBIM1, NOSIP, ENTPD4, ENTPD2, SNAPC3, SNAPC2, SNAPC1, SNAPC5, SNAPC4, ODF2, STAMBP, VHL, UBE2G2,
CIAO2B, CEBPZ, SGPL1, APBB1, APBB3, WDR5, WDR4, COX6A1, COX6A2, POU2AF1, XRRA1, SNX33, CHRAC1, RNASET2, CCNDBP1, NUS1, ATP6V1E1, HSD17B8, PRMT2, HSD17B4, ZNF219, PARD3, PSKH1, HTATIP2, SLC29A3,
SARM1, RFC1, CBX8, CBX7, CBX6, CBX5, CBX4, CBX3, CBX2, CBX1, ACADSB, SHOC2, ERCC8, ERCC1, ERCC2, ERCC3, ERCC4, ERCC5, MRPS16, MRPS15, MRPS14, MRPS12, MRPS10, PRIMPOL, SNURF,
SSR1, SSR2, SSR3, SSR4, CASP8AP2, USB1, POU6F1, B9D1, HM13, OXA1L, SLC12A4, DPM3, DPM2, DPM1, NIPBL, CKAP4, BCL2L1, FAM193B, MEFV, CPA3, OS9, ARG2, ABL1, TMED7, TMED5,
TMED3, TMED2, TMED1, HNRNPU, TMED9, HNRNPK, HNRNPM, HNRNPC, HNRNPD, HNRNPF, TADA1, TADA3, SRP54, KDM8, SRA1, SPATA2, H4C3, H4C2, H4C1, H4C6, H4C5, H4C4, H4C12, H4C11, H4C9,
H4C8, H4C13, PTRH2, HIPK2, GTF3C1, MFSD12, GTF3C5, GTF3C4, GAR1, ATAD1, TCIRG1, MTIF2, FAM20B, EEA1, FXN, AHCTF1, ARL2BP, RINT1, SH3BGRL, PINK1, CAMTA2, RPS6KB1, RPS6KB2, ISY1, XAB2,
ST6GAL1, ERO1B, DCAF7, DCAF6, DCAF8, POLR3F, POLR3G, POLR3D, POLR3E, POLR3B, POLR3C, POLR3A, POLR3H, HOXD8, HOXD9, HOXD4, HOXD1, HOXD3, MTPAP, FBP2, FOXJ2, LARGE1, CDK11A, SCRN1, TNP2,
TNP1, HMGCS2, CALHM1, HPN, DELE1, URI1, EEF1G, RPL5, RPL3, FEN1, SCX, ITM2C, BRWD1, PRM1, PRM2, HOOK3, MIEF1, MIEF2, WDR41, WDR44, WDR48, JAK2, NMRAL1, PRKDC, ACO1,
TMEM67, MCAT, EMX1, PRKD1, PRKD2, PHETA2, PHETA1, ITM2B, KLF6, KLF4, KLF1, KLF9, TWNK, REST, POU1F1, PHF21A, VPS25, ZNF540, RARA, RARB, PTGES3, SYF2, CCAR2, MRPS18A, MRPS18B,
MRPS18C, MTREX, VPS52, DNAJC13, DNAJC10, DNAJC19, EDF1, SCML2, NRM, NRL, NUP214, TPGS1, EVX1, EVX2, ECH1, RAB22A, SALL4, SALL1, CYP1A1, CYP1A2, FIS1, ZMIZ2, CYP2A6, PCP4, DHX16,
DHX15, LEPROT, DGCR8, RHOT1, RHOT2, NOX5, GCH1, TBC1D14, HSPA1B, HSPA1A, ELP1, ZBED4, CACTIN, DKC1, PTGIS, CLTCL1, HSPA13, MXI1, PDE2A, SCFD1, GCOM1, MEN1, OTUD7B, AHR, TADA2A,
KIF7, AP3M1, CNOT12, LAPTM4A, DHFR2, ESYT1, ESYT2, ESYT3, CXCR2, CXCR4, MPLKIP, GPBP1, UHRF1, MTHFD2, DSCC1, RB1, KNL1, PXMP4, CYP2C18, NUDT16, FAM50A, AQP9, MPV17L, DSN1, RACK1,
SPANXC, FHL2, FHL1, PAWR, RAD51D, RAD51C, RAD51B, GATAD2A, ARL4A, DNA2, SPOP, TP53BP1, TP53BP2, GLRX2, S100A11, S100A13, S100A12, S100A16, GRK5, SERPINB10, BSCL2, SYNE1, SYNE2, SYNE3, CAMKMT,
OTC, AVL9, UBQLN2, UBQLN4, DAPK3, DAPK2, ULK1, ZFPL1, WHR1, STK11, GRB14, BMAL1, ARNT2, ZNRF2, MYBBP1A, FLNA, TESPA1, SAP30BP, NACA3P, RPGRIP1L, COPS7B, COPS7A, NAF1, KDM7A, CERKL,
CEP350, HDAC1, HDAC3, HDAC2, HDAC5, HDAC4, HDAC7, HDAC6, HDAC9, HDAC8, CDT1, POLD4, CMC2, CEBPB, CEBPG, CEBPE, ATP2C1, TFB2M, MAN1A1, MAN1A2, HDAC11, HDAC10, IKBKG, ZBP1, MGME1,
ACSF3, RARG, RBFOX1, RSL1D1, POLE3, SYN3, RAP1GAP, MALT1, DNAH17, PTTG1IP, UBE2L3, STT3B, STT3A, RGS17, ESRP1, HIF3A, ZNF703, ZC3H14, DHX8, DHX9, NUP98, XPC, NUP93, NSL1, DENND4B,
SWAP70, PHLDA1, TRERF1, LRPAP1, SMAD5, SMAD6, SMAD7, SMAD1, SMAD2, SMAD3, PLRG1, FYCO1, TCEA2, TCEA1, LEO1, MGRN1, RBMXL1, PNN, MR1, SHOX2, CHFR, RFX5, APP, RFX1, APC,
IGFBP3, CYP2R1, CYP8B1, MECOM, CLIC4, CLIC5, CLIC2, CLIC3, CLIC1, PUM3, CTCFL, CDC5L, SBDS, AP2A1, NSUN2, NSUN4, PAGR1, BRD8, BRD4, BRD7, BRD1, SEH1L, MPIG6B, AKIRIN2, AKIRIN1,
ASAP2, OCRL, WASHC4, CALCRL, ANKLE2, SRRM1, SRRM2, ARHGAP21, RSAD2, ABCG1, ABCG2, PLSCR1, SLA2, PKD2, ZNF138, PRKACA, ZBTB35, ZNF134, ZNF135, PPAN-P2RY11, NUP160, GNA13, GNA11, OGDH, GTF2F1,
PEG10, NAIF1, H3-5, H3-3B, H3-3A, MAU2, CUX1, CUX2, CSNK1A1, RAP1A, LDLR, ACRV1, MYF5, MYF6, GFI1B, MYOD1, BIN1, SULF2, SULF1, RND3, MAGEA2B, ICMT, ATP6V0A4, ATP6V0A1, ATP6V0A2,
ATP5F1A, CITED2, NPAT, ACOX2, ACOX3, ACOX1, ENDOG, LMNA, BDH1, SPG11, FLVCR1, FOXH1, STAT6, COIL, MOGS, RUNX1T1, SPTBN5, SPTBN4, TFAP2A, TFAP2C, TFAP2B, MRPL39, SAMHD1, CRABP2, RPA4,
RPA1, RPA3, RPA2, RREB1, TP53AIP1, PHC1, PHC3, PHC2, PRF1, H2AX, MACROH2A1, H2AZ1, PEDS1-UBE2V1, NMD3, FOXP1, MSL2, POLDIP3, ALDH18A1, NUP85, GLB1, PYCARD, DUSP21, DUSP23, DUSP26, YAF2,
ZGPAT, SAP130, CABP7, CABP2, CABP1, ALAS1, ALAS2, CDCA7L, MORC3, RAI1, TTBK2, ACBD5, HYLS1, DFFA, DFFB, MRPL43, MRPL42, MRPL47, MRPL46, MRPL44, MRPL49, MRPL48, NGB, UNC93B1, NEK6,
NEK7, NEK2, NEK3, CCSAP, G0S2, CCDC6, NDFIP2, PYHIN1, ECE2, ECE1, AURKB, AURKC, ACADVL, CAV2, CAV3, CAV1, SARNP, SKAP1, LMNB2, LMNB1, MRPS28, MRPS26, MRPS27, MRPS24, MRPS25,
MRPS22, MRPS23, MRPS21, JMJD6, JMJD7, ZHX2, ZHX3, ZHX1, APPL1, APPL2, MEMO1, SIGMAR1, ZNHIT1, STK11IP, NFS1, DEK, GBA2, TBPL2, TBPL1, ATP5PF, ATP5ME, ATP5PD, ATP5PO, ME3, ME2,
ATP5F1B, ATP5F1E, ATP5F1D, CLPX, CLPP, CLP1, CPE, CYP46A1, LMTK2, KRT14, KRT18, MIA3, ACAA2, ACAA1, ARIH2, SUFU, PLA2G4B, PLA2G4A, CMTM8, NDUFA11, NDUFA12, NDUFA13, DIABLO, UGT3A1, SMARCE1,
CLK1, CLK2, CLK3, ONECUT2, ONECUT1, MTOR, HIP1, CTNS, CIDEC, HSF1, HSF4, PRP4K, RORC, RORA, ZNF473, UNC119B, B4GALT1, B4GALT3, B4GALT2, B4GALT5, B4GALT4, B4GALT7, TRRAP, SULT2B1, ZMYND11,
HSPB7, HSPB2, HSPB3, HSPB1, HSPB8, HSPB9, PBXIP1, LIG4, LIG1, LIG3, CSPG5, ZKSCAN1, ZKSCAN3, ZKSCAN5, PEDS1, TAF7, TAF6, TAF5, TAF4, TAF3, TAF2, TAF1, HMOX1, TAF9, HMOX2,
FOSB, PSMA3, PDCD4, TCF21, PRUNE1, ARFGEF1, ARFGEF2, KARS1, RAB39B, FIGLA, SEC22B, ELANE, PDCD10, PDCD11, ATP5IF1, PRNP, TMEM59, ZNF675, MGST2, MGST1, PRSS50, MPV17, LIN28A, SNRPB2, VAPB,
VAPA, FOXO1, KIF4A, DMTN, CBLIF, WDR74, WDR77, PRPF8, PRPF3, PRPF4, PRPF6, PCF11, ZWINT, DMBT1, PMEPA1, CREM, PDGFRB, QSOX1, SMNDC1, BABAM1, AGRP, RABL6, RUFY1, ACSM1, NDC1,
TRIM28, TRIM24, TRIM27, TRIM21, TRIM22, GNPAT, GSAP, BAG1, BAG6, BAG4, ZNF385B, TMPO, NAP1L4, KANK2, KANK1, CANX, SSU72, MTRFR, GTF3A, AGO2, MAPK14, MAPK12, CYP2B6, AMFR, USO1,
LPXN, ESCO1, NUP43, TARBP2, DYNLT4, PSPC1, PTPA, PTGDS, TBC1D20, TBC1D25, FUNDC1, WDFY3, WDFY1, MECR, SLC27A5, SLC27A4, SLC27A2, AK9, AK2, TBCC, ALOX5AP, ALOX15B, SLC24A5, IMPDH1, EXOSC8,
EXOSC9, BCKDK, EXOSC2, EXOSC3, EXOSC1, EXOSC4, EXOSC5, TULP3, DISC1, INCENP, NOC2L, IFI16, LRRFIP1, TFIP11, SUN2, SUN1, H3C2, H3C3, H3C1, H3C7, H3C8, H3C4, H3C6, H3C12, H3C10,
H3C11, ACKR1, ACKR3, GPER1, OMA1, PCYT1B, PRRX1, USP22, ERP29, ARHGEF2, ADIRF, RHBG, MTG2, MTG1, MAEA, RBSN, MAEL, UFM1, TXNL4A, FBLL1, POU3F3, POU3F2, POU3F1, POU3F4, SP100,
PARG, PARN, PARL, DDX5, DDX1, ZNF217, IPO7, IPO5, RAB8B, RAB8A, STOX1, GABPB2, NIFK, GABPB1, PAQR3, FADS1, SIL1, ACAD10, ACAD11, PLOD2, CMPK1, PLOD1, RAD21, ALDH6A1, PIK3C2A,
LST1, USP17L2, TST, PPEF2, AP1S2, AP1S3, KAZN, DCSTAMP, FUT7, FUT6, FUT5, FUT4, FUT3, FUT1, FUT9, FUT8, ATP5MF, SF1, DDX39B, DDX39A, PEX11A, PEX11B, PAFAH1B1, ACTB, STARD13,
MT1X, STARD9, MT1E, MT1F, MT1G, NOP58, ETS2, ETS1, MGAT1, MGAT2, MGAT3, MGAT5, MMP2, GNPTAB, CBFA2T3, CBFA2T2, IRF2BP2, IRF2BPL, USP30, USP31, USP32, USP33, SHMT2, LDLRAD4, SUPT7L,
JUN, RHBDF1, CTNND1, ATL3, ATL2, ATL1, SLC5A5, PIN1, PIN4, SMOX, NPAS4, NPAS2, SNRNP40, PURA, MAN2B1, FSTL3, NUF2, IGHMBP2, GSK3B, UBD, MSTO1, ZBTB1, MED30, CASC3, H2AC25,
FGF13, FGF12, FGF10, VCAM1, CYP2C19, TFAM, TMX1, DAZAP2, MLC1, VAC14, GEMIN7, RAD1, ZC3H8, ZC3H3, CYP2J2, XIAP, NUP88, UBIAD1, AQP1, ERAL1, APOL2, NOS2, NOS3, GCM1, GCM2,
SMAGP, XYLT1, OGA, PKM, H3-4, MMUT, MXD1, MED23, ATP6V0B, ATP6V0C, LAMP5, LAMP3, LAMP2, LAMP1, NAT14, DUT, NAT10, ALDH2, UQCR11, RPRD1A, RPRD1B, ASAH1, ZNF66, MIPOL1, NCAPG,
NONO, PARP4, TRPM8, TRPM4, PARP1, FAN1, TFDP3, TFDP2, TFDP1, BCAS2, BCAS3, BNIP3L, LIMK2, LIMK1, PTBP1, MYG1, PIK3R4, TICAM2, REEP1, REEP4, CECR2, FER, FES, MAPK8IP1, SEC31B,
SEC31A, ANKRD2, LONP2, LONP1, DLG1, RCC1, RCC2, FHIT, SQLE, SPTLC2, SPTLC3, SPTLC1, ABCD1, ABCD3, ABCD2, ABCD4, GRAP2, NUP133, NDUFAF5, NDUFAF4, NDUFAF7, NDUFAF6, NDUFAF1, NDUFAF3, CHAF1B,
TIMM50, HLA-DMA, SYTL4, SYTL2, VOPP1, MAVS, IFT38, FOXP3, MSL3, MYCN, TK2, MSLN, CIB1, EVC, MFN2, SVIL, CYP7B1, CFAP298, UQCRQ, UQCRH, UQCRB, ATP6V0D2, ATP6V0D1, FLCN, THEM5,
THEM4, PTPN2, PTPN1, PTPN6, ARRB2, ARRB1, GPNMB, AKAP8L, PSMA1, PSMA7, PSMA5, GPAT4, AGPAT3, GPAT3, FOXO3, FOXO4, HTR4, UBR5, UBR4, CCNY, CCNF, CCNH, CDC25C, A1CF, PIAS2,
PIAS3, PIAS1, PIAS4, AP4M1, SDHA, SDHC, SDHB, SDHD, CYP3A43, SMG7, SMG1, SLC66A1, ADRA1A, ADRA1B, RTL10, GLMP, TOMM5, SKIC3, NELL1, HMGB2, HMGB1, CHP2, GEMIN8, GEMIN6, GEMIN4,
GEMIN5, MCRS1, KIF18A, KIF18B, SLX1A, EIF3E, NOL11, BARD1, TUBD1, RALY, DNAJB6, SGSH, GLRA1, RNF146, GRSF1, PADI4, SAE1, ATP6V1C2, ATP6V1C1, INPP5B, INPP5E, INPP5K, CNST, VPS37D, VPS37C,
VPS37B, VPS37A, RBM8A, TTF1, CBR4, ANXA1, ANXA3, ANXA2, POU5F1, M6PR, SSX2, MRGBP, CPT2, PMS2, MIS12, NXF5, NXF1, NXF2, NXF3, FAF1, FAF2, CDC27, CDC26, HOXD12, HOXD13,
HOXD10, STRADB, BCAP31, VPS35, VPS36, VPS39, KCTD1, KCTD5, USPL1, UPF3A, ZFYVE16, MMP14, CDAN1, GPRC5A, GPRC5C, CPOX, ALG10, ALG12, BANF2, IL37, IL33, HMBOX1, COX14, CAMK2N2, HYOU1,
AMACR, AZU1, ERAP1, GATM, GATB, GATC, EGLN3, EGLN2, EGLN1, DNAH1, DNAH7, DNAH5, DNAH8, DNAH9, GNB4, GNB1, GNB2, GTF2A1, GTF2A2, RP1, RP2, CSTF1, CSTF3, CSTF2, BPTF,
SYMPK, TNMD, SOX30, CLN5, CLN3, CLN8, RBX1, HRAS, DTNBP1, CDC14C, CDC14B, CDC14A, UCHL5, PRELID1, PPP6R3, SETD1A, SETD1B, LETM1, PXDN, LANCL2, LANCL1, RAB7A, HNRNPH1, HNRNPH3, HNRNPH2,
HNRNPUL1, TXN, TXK, WARS2, MYOZ1, WRN, TCF12, RPRD2, ANPEP, KLHL20, POLE, POLB, POLL, GGH, PGAP6, TMEM8B, CDC23, SGMS2, SGMS1, PRC1, HOXD11, ZNF644, CREB3, PRCC, ZNF398,
PRCP, ZNF395, ZNF396, ZNF397, NUDT21, SPIN1, IFT52, LPP, GLE1, GALNT1, KIF14, PSEN2, PSEN1, ASCL2, ASCL3, NAGLU, ASCL1, IGF2BP2, ZFP36, LOXL2, LOXL3, RANBP17, LAS1L, SLC25A22, SLC25A21,
SLC25A26, SLC25A27, SLC25A24, COPB1, COPB2, MKS1, MAGEC2, POFUT2, POFUT1, SNX17, SNX16, SNX13, SNX12, SNX11, SNX10, SNX18, CTDSP1, P3H2, NEUROD1, GPD2, MICU2, MICU1, NRG1, NUMB, RBM15B,
PXK, MSRB3, YEATS4, STAG2, STAG1, STN1, HMGA2, HAX1, UPF3B, CLASP2, CLASP1, NELFB, NELFA, NELFE, CLEC2D, HACL1, XPO1, XPO7, XPO6, XPOT, GIT2, SESN1, SPARC, NFRKB, NFX1,
MSL1, SLIT3, NOLC1, ANKRD30A, CIRBP, DPY30, DBI, DBH, MANBA, DBP, TAF5L, DBT, MED1, MED6, MED4, MED8, MNX1, TDRP, TCF4, TCF7, TCF3, PPP5C, MDN1, UTP18, PRG2,
PRDX5, PRDX3, AP3S2, AP3S1, PITX2, PITX1, AXIN2, AXIN1, ZFX, IFI27, TOPORS, ORMDL2, ORMDL3, ORMDL1, ACADS, KAT2B, KAT2A, SEC16B, ACADL, ACADM, NFE2, ACAD9, PLCE1, DEF6, GALT,
SORD, GALC, CSNK2B, EYA1, EYA3, EYA2, SMARCB1, PIEZO1, CEBPD, MAFK, MAFA, MAFF, MAF1, TSC2, RCN2, RCN1, RHOB, CIRSR, SMC4, OGFOD1, RASGRF2, NCS1, PRPF19, TRAF3, TRAF4,
TRAF6, ESD, METTL14, PABPN1, NRSN1, POLR1C, POLE2, GRM6, HOXB8, HOXB9, HOXB2, HOXB3, HOXB1, HOXB6, HOXB7, HOXB4, HOXB5, DYRK3, DYRK2, NR2F6, NR2F1, NR2F2, ELL3, ELL2, CEP41,
RUMY1, HSPE1, GK, TWIST1, TWIST2, DHTKD1, DHRS9, DHRS4, DHRS2, NABP2, NABP1, TPR, HRK, SNAI2, SNAI1, HRC, ECHS1, EN1, EN2, TOR2A, CYP4B1, FLT4, FLT1, SET, PRKX,
FEM1B, PPP4R2, TMED10, DEAF1, MAP3K5, KMT5A, SETD6, DZIP1, RRM2B, TP53, CTDNEP1, MASTL, RBFOX2, POLE4, NTMT1, FBXL4, MUM1, PITRM1, TOMM20, FAM161A, TOP2B, TOP2A, SDAD1, ECPAS, FGF2,
ABRAXAS2, SNRNP70, NKD2, NUMA1, DGKZ, IDH3B, DGKQ, VKORC1L1, DGKH, DGKI, DGKD, TXNDC12, DDX54, GADD45GIP1, BLOC1S5, VEGFA, BLOC1S3, BLOC1S2, EMC9, EMC8, FLOT1, FLOT2, EMC3, EMC2, EMC1,
EMC7, EMC6, EMC4, DNAH2, AARS2, APPBP2, MEAK7, COTL1, CENPO, CENPN, CENPM, CENPK, CENPI, CENPH, CENPF, CENPW, CENPV, CENPU, CENPT, DHX38, DHX30, DHX33, DHX35, EZH1, EZH2,
ATAD3A, NR4A2, NR4A3, NR4A1, NDUFB9, NDUFB8, NDUFB7, NDUFB6, NDUFB5, NDUFB4, NDUFB3, NDUFB2, NDUFB1, DNAH11, STAP1, PHB1, ATRAID, KANSL3, KANSL2, KANSL1, CDK5R1, RBM39, EPHB1, MCMBP, TP53INP1,
TP53INP2, ANG, ZNF35, CARD19, UGGT1, DCLRE1B, SPAG9, P4HB, POFUT3, HIRIP3, C6orf89, GOPC, STEAP3, STEAP2, STEAP4, UBASH3A, WHAMM, GABARAP, SPTSSA, SPTSSB, SLC22A4, PRDM2, HIC2, CLN6, RXRA,
RXRB, ABCA7, ABCA2, ABCA3, CIZ1, NBEAL2, SCN8A, ZC4H2, NCK1, TSNAX, MRM2, DERL1, DERL2, DERL3, IBTK, CLVS2, CHPT1, RAD51, RAD50, RNF38, RNF34, MZF1, TPPP, INTS3, TPP1,
FAM110C, SNTG1, YME1L1, GORASP2, FNDC3A, SURF4, CORO2A, SPACA7, SPACA3, STK35, STK36, STK38, PHF5A, DNAH3, CYP7A1, CRYAA, MAP2K2, MAP2K1, SCAP, MINK1, ATP5MC3, ATP5MC2, PSMF1, TBXT, CSNK2A2,
CSNK2A1, UTP4, KDM5C, AIPL1, PCARE, IFT122, ETV2, ETV5, ETV4, ETV7, ETV6, SNF8, IKZF4, IKZF1, IKZF3, TCEAL1, TCEAL7, CAND1, BRPF3, BRPF1, LUZP1, SPX, SP1, SP2, SP3,
SP4, GOLIM4, SPPL2A, SPPL2C, SPPL2B, ATP2A1, ATP2A2, ATP2A3, CYP27B1, AFTPH, PIPOX, ATP1A3, ATP1A1, SPHK2, SPHK1, ATG4D, HMG20A, HMG20B, MLF1, RSPH1, API5, HLA-DPA1, DENND4C, ITGB1BP1, RAC1,
VCP, VCX, PBX2, PBX1, AIRE, UXT, CLCN3, CLCN7, CLCN6, CLCN5, DNAJA3, MRPL27, MRPL20, MRPL23, MRPL28, CHD1L, RNF139, MRC1, TSHZ3, MYO1C, ANAPC13, DENND6A, CEP57, LGALS3, TRNT1,
WRAP53, TAX1BP3, PTGS2, PTGS1, SMAD4, EVI5, MYSM1, DR1, TERF2, TERF1, RASSF9, RASSF1, RASSF2, CHD3, CHD5, CHD4, CHD7, CHD6, CHD8, TTC5, TTC1, TTC3, PIKFYVE, TTC8, PRDM16,
PRDM15, MPO, POLRMT, GRPEL1, QRSL1, CORO7, PMVK, CDC73, BCAT2, CYP26A1, NFU1, RRP1B, NOVA1, HSP90B1, BRF1, ACAT1, LIMD1, ZFYVE27, ZFYVE26, TPCN2, ZFYVE28, CMTR2, CMTR1, SLC37A4, CDK12,
CDK13, CDK14, B3GNT1, TSFM, HLA-DRB3, HLA-DRB1, HLA-DRB4, HLA-DRB5, YIF1A, FN1, RHO, HYPK, U2SURP, CNOT6L, PTK2, PTK6, ITGB3BP, DDX23, DDX20, ZNF154, RAB3IP, AFF1, PEX26, SPEG, STOML2,
DAXX, NT5C, GNAQ, GNAS, PTCD2, PTCD3, PTCD1, AGFG1, GET3, CRYGC, NMNAT2, NMNAT3, NMNAT1, UBE2I, UBE2O, TREML1, GPAA1, UBE2B, H2BC18, H2BC21, RBMY1B, RBMY1F, RBMY1E, RBMY1D, SLC44A2,
C1D, COQ7, COQ3, TPX2, WWC1, SMDT1, MGMT, RNF8, RNF6, RNF7, RNF4, RNF5, RNF2, PRPF40A, EPM2A, ACTR8, ACTR5, XPNPEP3, IDUA, HIPK1, LEMD3, LEMD2, NAPG, LGR5, CDKN1A,
FOXJ1, SLC35B2, SLC35B4, PELP1, S100A5, S100A4, S100A7, S100A6, S100A1, TCFL5, BIRC2, SINHCAF, RPGR, URB1, SEC24D, SEC24C, PMEL, COPZ1, COPZ2, RUVBL1, RUVBL2, DYNC2H1, NUDCD1, GMNN, ZNF346,
NUDT12, STX3, STX4, STX7, STX6, RPS3A, BRCA1, BRCA2, CFAP91, KIF23, SMURF2, TFRC, YY1, INSIG1, CCDC39, KYNU, UVRAG, COPG2, GTPBP3, TIPIN, PLK1, PLK3, CWC15, PCGF1, PCGF3,
PCGF2, PCGF5, PCGF6, ATP8B2, ATP8B1, ATP8B4, STC1, STC2, DPPA3, SMC1A, NDUFV2, IVD, AURKAIP1, PFDN2, PFDN5, PFDN4, PDE4DIP, LATS2, DDOST, H1-9P, MCOLN1, TAF1B, DLX4, HMGN5, HMGN3,
HMGN1, MX2, MX1, EFTUD2, CBY1, ERLIN1, ERLIN2, CPSF7, CPSF6, CPSF4, CPSF3, CPSF2, CPSF1, MAD1L1, TTLL6, HEPACAM2, GCC2, DAB2IP, MCC, MCU, NISCH, ZNF354A, DNAJB11, MDM2, MDM4,
WWTR1, ROMO1, SGO1, BMAL2, CD63, CD68, SRP68, GABPA, PKN1, PKN2, KCNE2, KCNE1, DNASE1, CSNK1D, ISCU, DCP1A, G6PC1, ERP44, VPS26A, SREBF2, SREBF1, OXCT1, OXCT2, MTA1, MTA2,
SLC28A3, POLR3GL, PARP16, PARP14, PARP10, BACH1, KCNIP3, MOGAT2, RPS6KA1, RPS6KA2, RPS6KA4, RPS6KA5, RGPD8, SPNS1, RAB2A, RAB20, RAB21, RAB23, RAB25, RAB26, CD74, SFMBT1, SFMBT2, ARRDC4, ARRDC3,
RABGAP1L, ELK3, ELK1, ELK4, STRADA, PIGP, COX18, TMEM216, COX10, COX15, FBXW8, FBXW7, ETFA, ETFB, SH3RF1, YKT6, TJP3, TOR1A, TOR1B, CHCHD1, PYM1, IGF2BP3, INIP, PNKP, PER2,
PER1, PNKD, KAT8, KAT5, KAT7, PNRC2, GBA1, TMEM70, SLC3A2, CAMK1D, H4C16, RDH14, MGARP, ZSCAN26, TDRD3, MACIR, TLK1, TLK2, PRODH, ASCC3, ASCC1, B3GALNT2, B3GALNT1, TACC1, TACC2
